GO term: proximal tubule development
Species: Bos taurus
Database: Gene Ontology annotations
Description: The process whose specific outcome is the progression of the proximal tubule over time, from its formation to the mature structure. In mammals, the proximal tubule is a nephron tubule that connects Bowman's capsule to the descending thin limb of the loop of Henle. It has a brush border epithelial morphology.
Identifier: GO:0072014
Parent terms: is a nephron tubule development
Child terms with annotated genes: metanephric proximal tubule development (1)
Aspect: biological process
Evidence codes: IEA electronic annotation

Genes annotated directly (3):
- HEYL (hes related family bHLH transcription factor with YRPW motif like): involved in, IEA
- DLL1 (delta like canonical Notch ligand 1): involved in, IEA
- NOTCH2 (notch receptor 2): involved in, IEA

Further genes annotated to more specific terms (1):
- PKD1 (polycystin 1, transient receptor potential channel interacting)
